microRNA set: embryo development ending in birth or egg hatching (GO:0009792)
Species: Mus musculus
Database: miEAA, GO Annotations indirect mature

microRNAs (47):
mmu-miR-3082-5p, mmu-miR-138-5p, mmu-miR-194-5p, mmu-miR-706, mmu-miR-466p-3p, mmu-miR-324-3p, mmu-miR-124-5p, mmu-miR-9-5p, mmu-miR-377-3p, mmu-miR-3064-5p, mmu-miR-669c-5p, mmu-miR-466o-3p, mmu-miR-155-5p, mmu-miR-139-5p, mmu-miR-466c-3p, mmu-miR-345-3p, mmu-miR-466b-3p, mmu-miR-3087-3p, mmu-miR-15a-5p, mmu-miR-26a-5p, mmu-miR-362-3p, mmu-miR-16-5p, mmu-miR-3470b, mmu-miR-149-5p, mmu-miR-335-3p,
mmu-miR-5098, mmu-miR-340-5p, mmu-miR-7b-5p, mmu-miR-582-5p, mmu-miR-758-3p, mmu-miR-223-3p, mmu-miR-132-3p, mmu-miR-212-3p, mmu-miR-3085-3p, mmu-miR-3113-5p, mmu-miR-494-3p, mmu-miR-362-5p, mmu-miR-297a-5p, mmu-miR-212-5p, mmu-miR-466m-3p, mmu-miR-34b-5p, mmu-miR-17-5p, mmu-miR-329-3p, mmu-miR-1896, mmu-miR-541-5p, mmu-miR-677-5p, mmu-miR-24-3p
